positive regulation of extrinsic apoptotic signaling pathway via death domain receptors
Gallus gallus, Gene Ontology annotations

Any process that activates or increases the frequency, rate or extent of extrinsic apoptotic signaling pathway via death domain receptors.

Identifier: GO:1902043
Synonyms: up regulation of extrinsic apoptotic signaling pathway via death domain receptors; up-regulation of extrinsic apoptotic signaling pathway via death domain receptors; upregulation of extrinsic apoptotic signaling pathway via death domain receptors
Parent terms: is a regulation of extrinsic apoptotic signaling pathway via death domain receptors; is a positive regulation of extrinsic apoptotic signaling pathway
Regulates: positively regulates extrinsic apoptotic signaling pathway via death domain receptors
Aspect: biological process
Evidence codes: IEA electronic annotation

Genes annotated directly (2):
- SFRP1 (secreted frizzled related protein 1): involved in, IEA
- THBS1 (thrombospondin 1): involved in, IEA
